Organism: Drosophila melanogaster
Source: Gene Ontology annotations
Aspect: biological process
Evidence codes: IMP mutant phenotype

Genes annotated directly (4):
- Atpalpha (Na pump alpha subunit): involved in, IMP PMID:12598616
- srl (spargel): involved in, IMP PMID:22055505
- Tao (Tao): involved in, IMP PMID:25160975
- wdp (windpipe): involved in, IMP PMID:25923769

Further genes annotated to more specific terms (62):
cold Atg13 mys shg AcCoAS Ama Nmnat norpA mew upd3 ush tefu tup CDase rhea crb Rab19 Vps15 Patj upd1 Arr2 sqa Egfr rdgA rho
Lac trp Moe p53 ninaC mir-210 dlg1 Pi3K59F zip M6 Atg17 IKKepsilon Csk tsr wb CG10939 yrt disco Mer Arr1 Atg1 Culd srp Atg16 Mkp3
Col4a1 if Vps25 Ttd14 N peb sqh Atg9 cv-c upd2 Atx-1 PIP82

GO term: tissue homeostasis
A homeostatic process involved in the maintenance of an internal steady state within a defined tissue of an organism, including control of cellular proliferation and death and control of metabolic function.
Identifier: GO:0001894
Parent terms: is a anatomical structure homeostasis; part of multicellular organismal-level homeostasis
Child terms with annotated genes: retina homeostasis (18); epithelial structure maintenance (31); maintenance of blood-brain barrier (2); amnioserosa maintenance (6); homeostasis of number of cells within a tissue (3); compartment boundary maintenance (4)
